ErbB1 downstream signaling
Rattus norvegicus, NCI-Nature Pathway Interaction Database, Enrichment Map gene sets

Note: members projected from human orthologs

Genes (93):
Abi1, Actr2, Actr3, Akt1, Arf4, Arpc1b, Arpc2, Arpc3, Arpc4, Arpc5, Atf1, Atf2, Bad, Baiap2, Bcl2l1, Braf, Brk1, Capn2, Creb1, Diaph3, Dusp1, Dusp6, Egf, Egfr, Egr1,
Elk1, Eps8, F2rl2, Fos, Gab1, Grb2, Hras, Iqgap1, Jun, Kras, Map2k1, Map2k2, Map2k4, Map2k5, Map3k1, Map3k2, Mapk1, Mapk3, Mapk8, Mapk9, Mapkap1, Mef2c, Mlst8, Mtor, Myl11,
Nckap1, Nras, Pdpk1, Pebp1, Pik3cb, Pik3r1, Pld1, Pld2, Ppp2ca, Ppp2r1a, Ppp2r2a, Ppp5c, Prkca, Prkcd, Prkcz, Rab5a, Rac1, Raf1, Rala, Ralgds, Rictor, Rin1, Rps6, Rps6ka3, Rps6ka5,
Sfn, Sh2d2a, Slc9a1, Smad1, Sos1, Src, Srf, Stat1, Stat3, Usp6nl, Vav2, Wasf2, Ywhab, Ywhae, Ywhag, Ywhah, Ywhaz, Zfp36
